Organism: Homo sapiens
Source: Harmonizome dataset Reactome Pathways 2024
Set type: pathway
Association: protein-pathway associations from curated pathways
Measurement: association by literature curation

Genes (807):
VPS39, NUCLEOLIN, TMPRSS2, VPS37B, ANO2, VPS16, TCEA1, NUP37, PPIB, NELFB, IRAK1, DYNC1I2, RPL36, RPS4Y2, IMPDH1, VTA1, RIPK3, MED14, TUBA1C, RPL6, EDEM2, POLR2G, PSMC2, MTA2, TAF2,
BRD4, GTF2F1, ZDHHC9, MOGS, NUP153, PABPN1, VPS33A, NPM1, REST, MTA3, CXCR4, ADRM1, IGH, RBX1, LIG4, FURIN, CCR5, RPL5, GPC4, TBL1X, RBBP7, PBRM1, RPS3, TUSC3, IKBKG,
H2BC15, RPL41, MED23, BECN1, GRSF1, RBBP4, PALS1, HCK, PSMD11, H2AC21, TXN2, RPS4X, PARP9, CDK8, ANO5, FXYD1, ZDHHC8, KPNB1, HERC5, ANO10, STAT1, IFNA2, ATP1A4, CRBN, RPN2,
TJP1, TPR, TAF9, MGAT5, AP2S1, YWHAG, RANBP2, PHF21A, RPL13A, GTF2H5, EED, MAGT1, ZBP1, PTGES3, NCOR2, KPNA2, RCC1, PYCARD, VPS28, NMI, KDM1A, RPL23, HLA-C, SUDS3, MED22,
SUZ12, RAB5B, TUBB, APOBEC3G, NUP188, SEM1, GOLGA7, TAF9B, RPS14, NELFCD, LY96, AP1G1, YWHAB, NUP42, PPIA, MGAT1, ATP6V1H, H2AC18, TUBB4B, HAVCR1, AP1M1, MED1, FXYD7, CHMP1A, GTF2A2,
IL6R, RPL12, PDCD6IP, H2BC9, B2M, NMT2, PML, NLRP12, GTF2B, MED26, DDX20, UBE2N, RPS26, PDCD1, GALNT1, SDC2, SNRPE, IMPDH2, ST3GAL2, LCK, POM121, RAB5A, RANBP1, MED7, PACS1,
TUBB4A, FXYD3, RPS20, HMG20B, PSMB7, RPL21, SP1, RAE1, IFNAR1, IFNA4, RPS27A, TUBB8B, CD209, ITGA4, TUBA4A, PSMB3, RPL31, PARP4, H3C15, ATP1A2, PRMT1, CSNK1A1, CLEC4M, CAV1, FNTB,
CHMP6, RPL10L, RPS2, CCNT2, RUNX1, ELOC, GPC2, BCL2L1, G3BP1, PSMC6, EEF1A1, OCA2, LOC102723407, ZDHHC2, RPL8, HLA-G, CD4, IFNA6, HSP90AB1, H2BC3, MGAT4C, SMAD4, TAF6, CEBPD, MGAT4A,
NCBP1, TRIM25, H2AC14, YWHAH, IL1R1, IL17RA, H2AC20, NUP210, CSNK2A1, MED13L, NOD2, CTDP1, SEC13, RPLP0, IFNA14, NUP58, NFE2L2, POLR2I, RPL15, IRAK2, TUBA4B, DYNC1H1, PSMC3, NPIPB3, EP300,
NUP160, SMAD3, SUPT4H1, GRB2, CYSLTR1, VPS33B, PPP1CB, POLR2F, PPP1CC, GPC6, GTF2E1, NFKBIA, IFNA21, KPNA5, TKFC, TAB1, MASP2, VCP, ANO3, AP1S1, TYK2, TLR8, CNBP, RPS15A, GEMIN4,
RANGAP1, SNRPF, HSPA8, TAB2, CHD3, FXYD2, RPS27L, SNRPB, HLA-B, PTPN11, TUBAL3, AGRN, SEC24A, HLA-E, TUBB2B, ARF1, PSMD14, NUP35, PDPK1, RPLP2, G3BP2, RPL7, DOCK2, RPS13, AAAS,
ZDHHC3, GJA1, SIGMAR1, RPL30, SPCS3, RELA, CD8B, HSPA1A, STING1, RPS3A, ATP1B2, ATG14, PCSK2, RPS7, SH3KBP1, JAK1, CDK19, VPS37A, ATP1A3, RPL10A, PSMD13, CCNK, ACE2, RPL10, RPS9,
TUBB6, CCNH, IFNA7, PCBP2, UBC, TLR7, SLC25A6, RPL36A, TLR3, RPL26L1, NUP214, GEMIN6, MED28, H2AC7, PSMC1, RPL18A, NUP62, ATP1A1, NUP205, ST3GAL4, IFIH1, MED29, RPL11, SEC24B, TGFB1,
MED15, ST6GAL1, MED8, HSP90AA1, H2BC26, MAP3K7, RAN, ST6GALNAC2, ATP1B1, SAP30L, NUP43, RPSA, MAP1LC3B, CREB1, MED24, VPS36, GEMIN5, SFN, SYK, MAN2A1, POLR2E, GNL3, SNF8, DAD1, ROCK2,
GANAB, ELL, RPL22L1, TRAF3, IFNGR2, GATAD2B, ITCH, MED13, PSIP1, NUP133, RRM1, ANO7, RPL3L, NDC1, CLTA, SDC1, RCAN3, IL17A, MED4, NUP88, RPL22, SUMO1, ISCU, POLR2A, H2AC25,
ZCRB1, MBL2, KPNA3, DYNC1LI1, CREBBP, H2BC11, STT3A, MED9, PSMB1, YWHAZ, SAP18, BTRC, NMT1, UBAP1, VHL, ROCK1, AP1M2, TRMT1, AKT1, MED19, MED25, CD79A, PAK2, PARP6, IRF3,
RPL13, PIK3C3, CX3CR1, S1PR1, ATP1B3, FYN, CD14, TBL1XR1, DAXX, MTA1, CD46, XRCC5, H2BC18, VPS25, TAB3, SNRPG, TUBB3, OAS2, PSMD7, CHMP5, BANF1, MED6, IGF1R, RPS17, RPLP1,
SNRPD3, SEC24C, PLCG2, RAC1, IKBKB, RNGTT, VAV1, RPL3, RPS29, IRF7, AP2M1, TAF11, NUP54, CDK9, DUT, IPO5, RIPK2, PPP1CA, CHMP4A, YWHAE, H2AC6, MED18, VPS4B, CSNK2B, TAF4B,
FKBP1A, FUT8, RPS10, SDC3, ISG15, CALR, TRIM4, MED21, IRS1, DDOST, H4C1, SPCS2, BRMS1, RPL23A, HLA-A, XRCC4, H2BC17, SEC23A, POLR2C, FNTA, SSRP1, ELK1, SEC24D, IGLL5, ZDHHC20,
TLR2, PSMB5, CCNT1, RPS24, HFE, MED12, TLR9, PCSK1, HDAC2, DDX5, RPL7A, TAF10, MAVS, RPL27A, PARP14, MAP1B, ZNF384, PARP16, PARP1, TAF15, TRAF6, H2AC12, IFNA1, FEN1, TUBA1A,
ARIH1, TAF12, IFNA16, PSMD1, SRPK1, NLRP3, RPS19, DYNLL1, VPS45, RNF135, PSMC5, IFNA10, NRP1, GEMIN2, POM121C, RPS21, RPS16, SKP1, POLR2J, IKBKE, CHMP2A, XPO1, CHUK, XRCC6, TBK1,
PRKCSH, ST3GAL3, KPNA4, DYNLL2, SNRPD2, TUFM, UBE2V1, SAR1B, PARP8, PSMD6, RIPK1, H2BC1, ERCC3, HDAC1, CHMP2B, MED31, PSMB6, PSMA4, ANO9, RPL24, SFTPD, RPL37A, NELFE, GTF2H3, VPS4A,
ST3GAL1, POLR2H, ZDHHC5, VPS37C, BLNK, RIGI, MED11, SDC4, ELOA2, TAF13, RPS25, FXYD4, AP1B1, NEDD4L, SUPT16H, TUBB1, AP2A2, PSMA2, TAF1, RPL35, IFNA17, TAF5, POLR2B, PSMD12, ST6GALNAC3,
RPS5, EZH2, CD79B, ARID4B, NUP155, VPS41, MED20, GTF2F2, CHD4, IFNA5, MASP1, KEAP1, TAF7, PSMA5, H2AC1, GPS2, ITGB1, XK, RPS15, PSMA6, CD28, IFNGR1, TLR6, VPS18, RPS11,
MVB12A, PKLR, RPL4, GPC5, VPS37D, H2BC13, GTF2A1, H2AC4, ANO8, HLA-F, MNAT1, TBP, NUP98, RPS4Y1, POLR2D, SPCS1, PPIH, NUP85, NUP50, LOC124904439, MED17, TSG101, MGAT2, IL17F, TUBA3C,
RPL29, TAF7L, FKBP4, RPS27, CSNK2A2, PPIG, DNAJC3, SMN1, MVB12B, CHMP3, CANX, NOD1, ZDHHC11, JAK3, DBP, SEC11A, H2AC11, SRPK2, TUBA1B, HNRNPK, RPL17, SLC25A4, GSK3A, RPL34, TXN,
CD247, TUBA8, RNMT, SUPT5H, TAF3, CDK7, RPS8, ANO1, IFNAR2, NR3C1, NUP107, FAU, TARBP1, ST6GALNAC4, CHMP4C, CTSL, LIG1, PSMB2, VEGFA, SIKE1, PTPN6, TUBB2A, UBE2L6, GATAD2A, TOMM70,
SEC11C, RPL19, GEMIN7, GSK3B, PATJ, RB1, TRIM28, RPS23, NUP93, RPL35A, UBB, CUL5, SERPINE1, MED30, UVRAG, NELFA, CASP1, MED10, PSMC4, EGFR, TLR1, CPSF4, RPL32, PSMD2, ELOA,
RPL39L, H3C8, RPL37, RPL14, SLC25A5, ARID4A, NFKB1, GTF2H1, ANO4, TUBA3E, H2BC14, ELMO1, IFNB1, BTK, RPL36AL, HNRNPA1, GPC3, PARP10, RPS6, HMGA1, PSMD8, RPL9, AP1S3, SNRPD1, MAN1B1,
RAB5C, MED27, MBD3, DYNC1I1, UBA52, LARP1, SOS1, CHMP4B, RPL38, RPL26, HDAC3, CCNC, COMT, UBE2I, H2BC4, MGAT4B, GTF2E2, TAF4, PSMA7, CUL3, SAP30, TLR4, RPS28, PSMA1, VPS11,
GPC1, RPN1, NCK1, YWHAQ, JAK2, RPS18, FXYD6, ANO6, AP2A1, AP2B1, RPL27, SEH1L, PSMA3, TAF1L, CBX1, KPNA1, RPL28, H2BC12, IGL, BLOC1S6, MED16, IFNA8, BCAP31, NCOR1, CHMP7,
AKT3, H2BC21, AP1S2, RPL39, USH2A, AKT2, EIF2AK2, RPL18, STAT2, RCOR1, PSMB4, NCBP2, PSMD3, DYNC1LI2, POLR2L, ERCC2, IL17RC, UCN3, POLR2K, HSPG2, ELOB, CLTC, CRB3, PIK3R4, KPNA7,
RPS12, BST2, GTF2H2, GTF2H4, H2BC5, TUBB8, GEMIN8

Set: Viral Infection Pathways
Link: https://reactome.org/PathwayBrowser/#/R-HSA-9824446
